Organism: Homo sapiens
Source: Harmonizome dataset JASPAR Predicted Human Transcription Factor Targets 2025
Set type: transcription factor
Association: target gene-transcription factor associations predicted using known transcription factor binding site motifs
Measurement: association by computational motif search

Genes (2500):
H4C15, SERPINF2, ARV1, PLCXD1, SLC39A13-AS1, GLS2, TTC13, H3C7, KRTAP10-6, KRTAP4-3, ZNF367, PAH, KRTAP5-7, FAM174C, USP48, F8A3, ZBTB2, FRAT2, BUB1B-PAK6, ING3, PXDNL, KRTAP10-2, POTEF, GHDC, RNF213,
LRP8, CNBD2, LRRC47, EPPK1, MAN1A2, GRSF1, DSC3, RORA, ZIC5, NTNG2, KRTAP10-1, RAB35, REPS1, DGCR6L, BCL11B, H2BC4, LONP1, KIAA2013, KRTAP4-4, SMIM44, CAMK1D, HS3ST3A1, CNKSR3, ARL4C, GDNF,
SRPK3, DRC11L, LRRC26, PRTG, RPP25, MRPS34, MIF4GD, XKR4, DACH1, TMEM245, KRTAP10-3, KRTAP5-2, GPR135, MCC, CARD16, SETD1B, DPEP3, CCDC9B, SHARPIN, NOTCH4, TENM2, ADRA2C, MYH9, H3C13, FREM3,
DNM1, TMDD1, PRB2, ALK, IER5L, SLTM, POLR2B, STK4, KRTAP13-2, ATP2B4, MATN3, CABP4, MMP28, MLLT3, HECTD3, VTN, ABCB10, CLTB, HS3ST6, ABCA3, EDEM2, DNAJC1, FBXO33, NTN4, BRD4,
ANKRD36, PRDX5, ST8SIA6, CCSAP, PROC, FGF3, NPPC, ADGRB2, NPTXR, FBXO10, NDUFAB1, KRTAP2-2, EPB41L4B, ZNF281, PURG, WRN, DNER, SMIM10L2B, GFY, PTH2, CDKN1C, RIMBP3C, VTCN1, KRTAP5-1, PIK3R1,
FAM78A, MARCHF1, PPAN-P2RY11, DOK7, KRTAP4-5, CACNA2D3, EEF1D, GABRD, THSD7A, TRAPPC10, UBL4A, DDHD1, TMEM52, PIPOX, KRTAP4-6, STRN3, MNX1, ADAMTS17, TACR1, ARHGAP22, CADPS2, NOA1, TMEFF2, SEMA3D, MCL1,
MTHFR, TMEM271, KRTAP11-1, SLC12A2, DGKI, GPR152, OPLAH, RINL, PAG1, USP6NL, EXOC2, CST4, SLC8A3, LRRC10, POU2AF1, TSPAN31, LRRC58, SNX3, ZNF503, UBAC1, POPDC1, UBL3, FBF1, HOXA13, SLC22A23,
SCAMP5, TPGS1, LTBP3, IER3, FNDC10, RAB6A, CD248, CENATAC, LRP11, CHCHD7, USP5, CENPT, MAP7, SLC26A8, KRTAP1-3, PRICKLE1, PDZD2, RIPK2, C2CD4C, NKAIN2, IGFBPL1, CENPX, FRMPD3, MBLAC2, IGDCC3,
SLCO3A1, KRTAP2-3, SPOCK2, CACNA2D2, IGFBP5, CST5, CSMD1, NECTIN4, DGCR2, HES4, DNAJC5, TMEM210, GRIK4, PPP1R13B, SP3, CERS6, PHLDA3, USP32, IRAK1, SRRM5, SOCS3, PDCD7, CERS1, EGR1, ADAMTS8,
RHCG, HNRNPD, CCZ1B, KRTAP17-1, WDR97, STRC, RIMBP3, SPAG9, SLC12A7, SLC9A7, PARD3, PDLIM7, LRIG1, ADAMTS2, MRGPRG, RTL8B, KRTAP4-8, POLL, TMEM229A, ZP4, SCYGR3, SERPINA2, DPM1, GAB2, SCO2,
FZD4, TMEM185B, KRTAP16-1, CCN2, HDGFL3, KLHL2, DLG5, B4GAT1, TRIM7, PPP3CA, ZNHIT1, DMAP1, SLC35E1, RECQL4, RNF166, SMOX, TRAM1, ESYT2, SESN1, CEP57L1, COPS3, STK39, SPATA2, TUSC1, NOVA1,
SEC14L2, SYT7, CCDC85C, NHLRC1, ATXN2, PPP1R35, NPDC1, SLC35E4, ZXDA, PTGES, KRTAP23-1, LRRC4, OGFRL1, CALML5, ZFAND2A, PPM1H, CSNK2A2, STUB1, BARHL2, CLSTN1, REXO1, TMEM163, IQSEC2, HUS1B, TCF15,
MARCHF4, NR0B1, QRFPR, TM9SF3, SLIT2, CLIC4, TMC6, CPEB3, ZFTRAF1, NUDT8, SNX14, ANKRD13B, KCNA3, MOCOS, ERG28, TBCC, FBXO32, HCAR2, MAGEL2, SLIT3, CEP104, BCAR3, TMEM179B, TSTD1, MYO1E,
SFRP2, PPP1R14B, LTO1, GAS7, ZNHIT2, GOLGA8M, PEX5L, KRTAP10-5, CHSY3, NTMT1, SYT3, LRIF1, USF2, POLR2J3, SNX19, ANAPC2, HCN1, SEC14L3, METAP2, PCDH10, MMP1, HCN4, ADAMTS3, TP53RK, CITED4,
RFK, DPEP2, PTPN18, ZNF804A, IFFO2, PNMA6A, ANOS1, BRICD5, CDKN2AIP, BARD1, KRTAP1-1, CD99, ITSN2, TCERG1L, AURKAIP1, SHISA2, CCDC166, TMEM65, PREB, LCE3D, CIB2, IDH3A, RILPL1, LMF2, MPC1L,
SRD5A2, MIA3, MCFD2, PLA2G4F, SLC25A6, ADRA1D, FZR1, RGPD6, RASSF3, RGPD8, KRTAP1-5, CTNND2, FBXL17, ALPK3, FBXL20, PRKCA, RGS6, DCXR, MANBA, SCX, TFPI2, HEG1, BTBD6, PDZD4, PPTC7,
NPIPA2, PROB1, SYDE2, RAB3GAP2, LBHD1, ARID3A, PRKCB, MAP3K9, MOB3B, SLC2A13, AGPAT3, HMCN2, ABHD15, APOB, SUV39H1, AP1G1, OSBP, ENTREP2, ASTN2, PTPRT, CADM2, CPA1, ACVR1C, KRT85, PRKD2,
FAM135B, GNAQ, GPR31, KCTD8, CIMAP1D, RPS10-NUDT3, PPP1R3D, PRR18, LRRC37A3, KRTAP4-11, KRTAP4-12, PLXND1, SUCLG1, CCDC87, CCS, MARK2, CNIH3, EGFL7, VSX1, ANKRD17, MSANTD1, EVC2, CACUL1, PHOSPHO1, TRIM62,
CYB5D2, FIGLA, ACSS1, UBE2N, SYF2, MKX, PIP4K2A, MOCS3, SEPTIN11, HIBADH, PAQR9, TAS1R1, SCT, PANX2, GLRX2, ROCK1, THBD, EIF4EBP3, POC5, CFAP97, NAAA, H2AC11, SULF2, ANKRD63, PGF,
GPNMB, MAP3K6, KIAA1549, CUEDC1, ETNK2, DIABLO, CENPE, TMEM116, DUSP12, CTU2, GAS6, ANK1, CPNE2, STK24, SLC27A5, CAMSAP2, MCM7, IFNL3, HSF5, ITPR2, BTBD1, ICA1, ZNF787, NOL9, THAP7,
SACK1G, GPR39, ADAD2, CACNA1H, THSD7B, GAS1, NPHP4, AQP3, NMU, LRRC14, MAGED4, LRP12, BTG1, ANKRD44, C1QTNF8, KLF13, SLC16A8, LMO1, H2AX, ATP1B1, ZSCAN29, TRIM11, HLA-DQB2, CHORDC1, GAPVD1,
CH25H, SLC1A5, TMEM80, PHAF1, ADAMTS1, WSCD2, GDE1, TMEM131L, NRG3, PGGHG, OBP2A, SLC25A37, ZCCHC24, KIAA1549L, POLGARF, KRTAP5-11, DCTN3, KRT75, MED12, FMNL3, CSNK1D, TIMM23, DUSP6, PLA2G6, TXN2,
MYCBP, EXPH5, PCDHA4, DESI2, TNFRSF10C, CALN1, IRS1, TRIL, ILKAP, ZNF318, CPSF7, SDHAF2, PDIA4, PXDN, NBPF10, PRKX, SPTLC2, MTSS1, KIF1C, RAB3IP, KRABD5, OMP, PRR35, TOMM22, CILP2,
CCKBR, HNRNPUL2, RRAD, VIPR2, ARHGAP35, ZZEF1, CBLN1, SIX2, SLC7A4, GLIS1, RASD1, G3BP1, NFS1, ROMO1, CPA6, PIGM, PGAM5, HSD3B7, CES2, KCND1, FBXW7, MRPL23, KCNK12, ZNF213, PKDREJ,
RGPD5, ROGDI, AVPR1A, GSC2, HS6ST1, PROK2, CFAP298, KRTAP13-3, MCRIP1, CELSR1, PIP5K1C, CAPN15, LONRF1, LRRC38, RNF130, GSPT1, RIMS4, CHCHD10, SFXN3, ADAM11, WHRN, ERC2, FRMPD1, CST2, PGP,
PDGFA, EPOP, BTBD17, FOXO6, PRDM4, SLC29A3, CORIN, KCNK9, WWC2, INTS1, FGF4, IRX6, NUDT4B, IPMK, SHB, SAMD5, SNAPC5, FAM78B, GPR108, CDH2, SLC6A8, MCU, DNAJB8, SMIM40, UNC5C,
TAMALIN, CCDC92, LCE3E, GAREM2, SLC38A7, ZMYM2, KCNH3, CENPVL2, KANSL1, GREB1L, AVPR1B, PTMA, COMMD3-BMI1, KRTAP4-2, ZMYM5, CA2, CEBPA, SLC16A2, PPM1G, RTL8A, ACAN, DAND5, EOMES, TRIM9, H2AC19,
NELFA, ABLIM2, MAFA, BRD1, TMEM158, ANKRD13C, FRYL, ZXDC, ENTPD2, PLD5, ZNF641, TMEM132A, SLC38A11, ANXA8L1, NADK2, ZBTB11, MAP3K15, ATP2B1, TMOD3, MAPK11, ABTB2, SLC30A2, IRF2BP2, PGBD4, ZKSCAN2,
PREX1, KRT78, PHETA1, ZNF644, MPRIP, GNPDA1, TMEM192, PPP1R9B, ITM2C, PPP1R18, PRPH2, OVCA2, KLF14, RCAN2, GSTM5, SLC25A1, PHC3, RPS6KA4, TNS1-AS1, SHMT1, PSAPL1, EIF3A, HOXA11, STXBP5, GALNT15,
NTSR1, STIMATE, STIMATE-MUSTN1, ETF1, SEMA7A, POU4F1, KRTAP12-2, PTGES3L-AARSD1, PTGES3L, RUNDC1, UROD, FBXO2, TTLL12, GPR12, MVP, SCN4B, RAB11FIP1, HACE1, PSIP1, TARBP1, FAM47E-STBD1, LMX1A, CREB3L3, DOCK11, PTCHD3,
MXD3, SLC38A1, EPS15, PPP2CA, S100A13, PAFAH1B2, ZFP90, PHLDA1, LRRC75A, FGF18, PDZRN3, TJP1, CST1, GRK1, SH3RF1, CHD6, IHH, ELMO3, AIF1L, GCLM, ENO2, TBC1D3I, SMURF2, CHKA, RRP1B,
KCNQ3, SCRN1, ZDHHC11B, UNC5D, MRPL40, GOLM1, TMTC1, COL23A1, ZNF821, LSM10, FAM229A, GNG14, GCC2, NCOA3, TMEM164, CENPVL3, TIRAP, INAFM1, NOG, TP53, COASY, ANKRD10, LRRC14B, FXR2, FAM120A,
FGF19, TBC1D20, GSTM1, NAPRT, CIROP, MYO19, NKX2-4, TMEM229B, EMILIN3, ACVR2A, SLC7A5, TREX1, IQUB, RPS10, RNF121, ARL6IP4, GKN1, ZNF597, NAA60, LINC02893, MAPDA, ANXA11, USP3, SPTB, GRM4,
OTOP1, RABIF, MORC4, VWF, CCNF, KCNG4, ARRDC1, EXOC8, CAAP1, LIMS2, MON2, RASL11B, DNAAF2, ERN1, TMEM243, ABCA2, SUMF1, DLL1, TPST1, TMEM203, NDOR1, PRR36, VPS72, PPP2R5E, SELENOO,
VAV3, MED26, ABCF1, KIAA0319L, FAM111B, COL12A1, GARIN5A, SHOX2, FAXC, H3Y2, NT5C2, IGFBP7, KLHDC4, FOXL2NB, RNASEH2A, EGR2, ZFP36L2, GTPBP8, PLXNB2, NALF2, AKR7A3, CRTAC1, LCE3A, CHAD, TLCD3A,
RER1, STIM2, RCL1, PRPF18, ZNF804B, DTWD2, MOGAT2, JAG2, SAMTOR, PPIB, ZC3H13, CCNK, SETD3, ITGB8, OTOF, GAS2L2, CFAP92, KCNMA1, ACOT4, TCFL5, AMIGO1, PRIMA1, MAN1B1, EPB41L2, PXMP2,
SNTA1, MOGAT3, GOLPH3, GIT2, ARHGAP9, CCDC77, KDM5A, NBEA, TTF2, RFNG, HSPA12A, LIPT2-AS1, PPP1CA, COPG2, MAP2K3, AQP5, CYP26B1, KAT2B, DISC1, MAP3K1, KCNMB3, VWC2L, ADI1, PDIA2, SORT1,
NAPSA, IGHMBP2, SLC15A4, ZNF526, HLA-DMB, SMG5, TMEM79, GPX1, TRIM6-TRIM34, ADAMTS7, FAM184B, EIF3G, NR4A1AS, KAT2A, ZDHHC4, INAFM2, SPRTN, NTRK3, RTKN2, WTIP, BUD13, ERICH1, PPHLN1, SCGB1C2, PRPF38B,
NPC2, CC2D1B, IPPK, SYN1, PYCR1, COL4A1, RNF228, CAVIN3, INSYN2A, TEF, PIK3C2B, DND1, KIF9, CDKN2A, XPO6, ZNF226, TRAP1, CDH23, VWA8, ANXA2R, REEP1, ITPRIP, GFRA3, KRT17, CUX1,
DNAJC13, AGAP5, JAKMIP2, GAK, BCAM, TMEM121B, TBX5, ARFGEF1, SAPCD2, ADSS1, ATP6V0C, ATP8A1, EN1, TUBB4B, CHIC2, MUC5B, TRPC4AP, TGFBR3L, VPS28, MFSD6, DICER1, LZTS1, TIMM23B, TP53BP2, CTNNAL1,
IGFALS, NHP2, GPBP1, ETHE1, PHRF1, GCGR, LRCH1, CYB5A, SCUBE2, TTC9C, CPZ, PKD2L1, UGCG, GSK3B, RBM15, ATP13A1, ASPH, ENOPH1, LARGE2, SLC35F2, RAB39A, TTC33, CFAP298-TCP10L, MBOAT2, SCYGR1,
LRRC73, ABCC4, PSMC1, TERT, FUCA1, AK9, FOSL1, BMP8A, RFXAP, REL, SLC25A30, RYR3, MGAT5B, SCYGR6, PTPRS, RSPO3, TRMT112, CNOT12, ST20-MTHFS, KBTBD11, CCNQ, CS, CARS1, TSPO, HTR7,
FOXI3, BSN, ATP7A, PGK1, ASMTL, MMP11, LMTK1, GSKIP, SRPK1, CAMK2N2, ALYREF, TESC, TBKBP1, ABCG5, HTR1A, CADM1, IRX3, WDR83OS, SEZ6, MGAT4B, ZNRF4, CSNK1G2, SOX18, PHF12, SCN1B,
ABCB9, H1-3, UBE2QL1, EXO1, CDKN2B, ATG3, TMCO1, ANO9, PDCD2, DDOST, MMP16, TRAF7, KSR1, SPNS2, CYP2R1, RASEF, ZNF692, GOLGA8B, CDC25B, CENPB, DLX2, TBC1D16, KDSR, NPM2, MAPRE2,
FOXI1, SNRPA1, VAV2, CPLANE1, SARAF, ERLN, RRS1, RSAD2, DYNLT2B, DNASE2, SPPL2A, KIF11, IDE, AQP12A, SYCP2, RCOR1, RTN1, NELFB, F8, CDKL5, IQSEC1, EPHA4, AK1, SERINC4, CD8B2,
ANKRD27, ADAP1, MRPL58, DBH, FOXA2, EIF4EBP1, VRTN, ABCD4, CYP3A7-CYP3A51P, HECTD1, FAM174B, ABCB6, NR1D2, SLC30A1, GMNN, FAM220A, SMIM10L3, DRD5, MARK3, ACOT9, CCL21, EIF4G3, NDN, SQSTM1, FOXD1,
SORL1, PPP1R3B, CCDC78, PGPEP1, CLN3, E2F7, SCARF2, RDH14, MCOLN3, FHOD1, MFHAS1, ANKS1B, MCUR1, C2CD4B, CHSY1, EMC7, DUS1L, SOX15, LSM14A, SMPX, MRPL30, SIGLEC8, SNX4, MAN1A1, ITGA5,
HAPLN3, RO60, POLRMT, TIMM13, USP25, TRIM68, ODR4, ACER1, MYOCD, WWC3, SPAG8, TPP2, KMT2A, KRT14, TMEM61, USP9X, SLC1A1, UBE2W, BACE2, SELENON, KMT5A, CHD7, RNASE1, GSDMD, SERPINB1,
PARP10, MUC6, STX5, FBLIM1, CAMK2G, LRPAP1, SIPA1, VPS25, P4HA2, VEGFD, ANXA6, SLC60A1, YWHAE, FAHD2B, PRXL2C, LEPROTL1, PAXX, HAGHL, CCDC122, CIAO1, TMEM127, ADAMTSL4-AS2, ZNF841, ZNF432, XPO4,
AFF2, BAIAP2, GTF2IRD2B, KATNBL1, ANKRD50, KRT80, SRRD, HPS4, SSX2IP, XYLT2, SCRIB, TAF11L7, PLA2R1, ADGRG5, NCAM2, CREG2, DCST2, DCST1, NSD3, NBPF20, LDOC1, DISP2, ZER1, ZFP69, AHCYL2,
TUBG1, ADM, MMS19, FEM1C, CXCL16, GRID1, B3GALT1, FAM53B, SYCN, LAMA5, TOM1L2, HSPA6, GPR75-ASB3, FBP1, ACTR3C, KCTD12, SLC6A18, CYP2W1, GALR2, SLC35D3, ZNF79, SGK3, OLA1, TOP1MT, NPAS3,
ATRN, COL6A2, KHDC1, CABP7, ZNF197, NKX6-3, UBR5, SPDEF, TSR3, EEA1, XXYLT1, PIGU, CHRNA3, FASN, DOC2B, RITA1, MCRIP2, PSG4, ACTL9, PRDM16, KAT6A, TDRKH, RNASEH1, KLRG2, THSD8,
MN1, TBC1D9B, ITPR1, FCHSD2, CLDN19, UBFD1, EARS2, BCAS3, ANKH, HNRNPC, AFAP1, TOGARAM1, AMPH, DRC3, SRMS, DOCK9, KBTBD7, BAHCC1, VEGFB, SRGAP2, PLAUR, SLC6A12, MFNG, DNAAF9, WAPL,
FAM89A, SND1, HSPD1, RC3H1, LEMD2, UNK, MKNK2, GPR176, SMIM22, SEPTIN12, SMIM29, ANKHD1, PTTG1IP, SLC33A2, ANKRD18B, LRRC4B, DERL2, SPATA6, NDUFA10, NUDT14, INPP5F, EIF4E1B, KLHL1, SLC19A1, NECTIN1,
DNAJC25, DNAJC25-GNG10, SDC3, TMEM14A, FKTN, MCM6, ERCC3, TUBB3, CALHM3, REV3L, ESCO1, VAX1, FBXO15, BARX1, CADPS, H1-10, WARS2, LNPEP, SLC25A13, BARHL1, FBXL3, SNRPD2, TSPAN33, FAM81A, SLC66A2,
B3GAT2, UEVLD, MISFA, SRPX, SUSD1, GSK3A, CCDC154, RARRES1, HACD2, CNRIP1, CDK11B, OTULIN, MRPL10, LRRC46, STON2, NUDCD3, NUP155, RNF145, NXN, DBNDD1, DRC4, NLGN1, GUCY1A2, SSNA1, RNFT2,
SPRING1, ANKRD18A, PIK3CB, HHEX, EEIG1, MMD2, NAP1L3, PRR33, SLC35G1, BEND4, GNPTG, CCER2, ENOX1, AMIGO3, THOC7, TRPV3, TRIM17, ADNP, KCNC1, RGMA, SBNO1, CGREF1, SERF2, ELL3, CCER1,
ZDHHC23, P2RX1, EGR4, ITPKA, PLBD1, NID1, TRIM47, CSKMT, USP2, SH2D2A, ATP8B1, HINT2, ATP9B, DRAP1, TMTC4, TSPY10, ANKRD34B, KRTAP4-1, OAT, LRRC7, TEP1, DLL3, FAM117A, ANGPTL6, YDJC,
FURIN, TM7SF3, NR0B2, GREB1, POFUT2, APLF, PDSS1, LCMT2, GABRQ, E2F3, LONRF2, NTHL1, PRSS22, WNT7B, PCNX4, RPL36AL, AP5B1, GTF3C3, KCND3, PRDM15, LIN9, SFRP5, TMA7B, CYP24A1, DNAL1,
MEGF10, FOXL2, TUB, CASP4, GPR17, ZMAT3, HOXC6, SUPT4H1, ELF2, SEC16A, DDX28, SLC22A17, ZNF565, NHERF2, KRT16, RTTN, JAKMIP1, NXPH2, TNIP2, ZNF74, MPV17L, VMA22, WDR45B, ITGA3, PROSER1,
NHLRC3, PCNX2, YARS1, RUMY1, ATOH7, WDR37, E2F6, CBFA2T3, CDRT15, RUFY4, EFCC1, SSH2, TMEM186, HOMER1, UBE2M, CALR, YTHDF1, MRPL41, TUBE1, PROSER3, HSPB6, ATP5PD, MYCBP2, PCMTD1, POLE,
HES5, DPY19L2, SPATA4, HYCC1, HAUS2, LRRC57, FAM91A1, ANKRD40, SCGB3A1, SNCA, CACNA2D4, KAT7, SIGIRR, DIPK1B, MYO5C, TSPAN12, BMP2, DDX41, SLC7A14, ERBB3, MORN1, TRANK1, DR1, PRDM6, RELA,
STBD1, PCDH8, VGLL3, OPALIN, NXPH4, RIOK3, PEX2, TIMCC, PMEPA1, ZNF347, CCDC6, MPHOSPH8, TLCD2, IL17C, JKAMP, L3HYPDH, ARMCX5-GPRASP2, LMAN1, CUL2, NSUN6, ARL5B, KRIT1, GSR, GADD45B, RNF157,
ZNF438, NKAIN1, KRTAP1-4, RBBP7, GPC2, STAG3, PAWR, ZHX3, KCNMB4, BAG4, LSM1, PHACTR2, CDK17, GNA14, CEMP1, DHDDS, ELOVL4, SRSF2, PRDX2, IGF2BP2, CPNE9, YAF2, BRF1, SOX30, ZAR1,
MAGEF1, PPIC, DERL3, B9D1, NUDT5, ACER2, XPNPEP2, KCNT1, MRPL21, DTD1, MSANTD2, FAM120C, PDAP1, PTPRJ, PRRT1B, ZNF469, FAM222A, ABR, SLC27A6, DSCC1, RHOC, YJU2, AGRN, PANX1, TEX28,
TKTL1, RPS15A, KRTAP12-1, SECISBP2L, MUC1, ST3GAL2, RPS6KL1, DHFR, RBPMS2, VCPIP1, KRT36, KIAA1671, PCSK5, RRBP1, MAPKAP1, NCALD, COG5, DUS4L-BCAP29, GNG3, ANKRD52, HCAR3, MYO5A, PRR22, RGPD3, TOLLIP,
PTPRN2, GRAMD2A, ZC2HC1C, MPHOSPH9, FAM25G, DENR, FAM53A, CEP76, TSSK2, DCAF6, STRIP2, GALC, DDIT4L, ITGAE, NCBP1, PHF5A, PTPRZ1, CEP250, KANTR, ACIN1, TRIO, ANKS6, MACF1, NDUFB7, PAK1IP1,
GRIN2B, BCL7B, TWSG1, SGSM2, INPP5E, ADRB1, ANXA7, MAFG, CDIP1, TRIR, CDC42BPG, FAM187A, CYREN, GJC3, ANKS3, DNAAF8, HECW2, DDX56, SIPA1L3, PPP6R1, MED9, EEF1AKMT4-ECE2, APOBR, ENAH, KIF26B,
KCTD17, SMIM32, PTF1A, GPR155, NCBP2AS2, LAMA2, PACSIN1, HNRNPR, SNRNP25, COX19, SYNJ1, ZNRF2, TDRD9, BEAN1, ACAA2, OXER1, RDH5, CLDN5, TAS1R3, NABP2, ATG2B, GSE1, MOAP1, LYSET, PPDPF,
NCDN, LKAAEAR1, TGFBRAP1, NUTM2E, SEPSECS, INSM1, DMRTB1, ZNF232, S100A9, MRPL14, PCLO, FZD10, HMX1, FOXD2, SPINK2, PRELID3A, TMEM175, ERICH3, SLC24A1, INTS14, DNPEP, RAB4B, OGA, FCHSD1, OSGIN1,
SLC9A3, KMT2C, METAP1, KLF6, PEX39, KIF1B, GPRIN1, ANAPC1, AZIN2, MCTP1, TWF1, CHST5, VIPAS39, ANGPTL2, TENM1, FBXO42, SZRD1, FCAMR, DDN, MEGF11, WNK2, ESPNL, C1GALT1C1L, PPP2R5C, FOXF1,
FOXK1, B3GALNT2, CLMP, SAR1B, STOX2, SBDS, NDUFB6, SMYD3, SLC2A4RG, MTARC1, HHIP, PABPC3, NFATC2, PIAS3, FAT1, SELENBP1, REEP2, AKAP8L, CIAO2B, SFXN5, INTS15, PRKD3, SCAF8, CFDP1, VCF1,
PACSIN3, ZNF18, RNF41, SERGEF, TNFRSF21, RHEBL1, OR1N1, HLF, CCL17, KRTAP3-2, NWD2, AHCTF1, PPP1R26, ICA1L, FIGNL1, TTC4, CLTCL1, CAMKMT, SFRP1, ANKRD37, MCAM, SPATA17, LYPD3, CCDC138, ADCY5,
ANXA5, AFG3L2, TICAM1, RNF19B, SEMA5B, GALNT14, CIDEA, TBC1D7, PTRH2, ARK2N, APOBEC3G, SIRPB2, FAM217B, PTPN12, RYK, AHNAK2, CLIC3, ZNF556, JAG1, TK1, AFMID, ISCA2, HAL, TENT5C, ACOT7,
CIB1, IVNS1ABP, AGFG2, NCKAP5L, ETAA1, NCOA1, CHRND, MLH3, LASP1NB, CD47, RNF186, HSFX1, RIC1, VPS11, DNAJB9, ENO4, VWA7, SPTBN1, PRICKLE4, SLC41A2, ANKLE2, HRH3, APOA4, DPYSL5, CXCL14,
TRAPPC11, RWDD4, MRPS21, SDF2L1, BHLHE40, PTX4, CSTF2T, ERG, B4GALT5, RTL3, NAP1L5, CDCA2, PCCA, TSHZ3, DNAJA2, UGT1A5, PABPC4L, FA2H, PHF21A, CARNMT1, CLN5, GNG13, CRYBG3, C1QTNF3, SSR2,
RGL2, KRTAP5-3, NEXN, CHRNA5, ELOVL7, CAP1, POLR1B, EFS, PPM1F, SPEGNB, HASPIN, RNF126, WDR12, LIME1, TMEM8B, MPO, POLR1D, SOX21, NDUFV2, POU6F1, LHCGR, ZNF726, PRKDC, MCM4, HNF1A,
ADAMTS5, APBA1, TRIM36, PIP5K1B, UBE2O, GPR156, PHIP, POPDC3, CHML, CHTF18, ZNF34, ZIM2, PEG3, ZNF836, CORT, LMTK3, TBCE, TTC22, ADCY9, NKX2-3, ACTN3, SHCBP1L, PRXL2B, ACD, F2R,
FAM43B, GMCL2, AP5Z1, MICALL2, C1QTNF12, FOXH1, PPP1R16A, CCNL2, COPS9, KRTAP26-1, MED15, LIF, NR4A2, GPR150, TACO1, ABLIM1, NOL4L, SACK1C, RPL12, LRSAM1, KNCN, UFSP1, PNMA3, RPRM, NUB1,
NIBAN1, RALGAPA2, CEP170B, FARS2, LYRM4, TH, TUT4, BAIAP2L1, MRPL20, ZC3H3, LGI2, CEP19, NUP210, RAPGEF1, CAPN6, JUND, PIK3R3, VSNL1, ZZZ3, CLPTM1L, KPNA1, KCNA7, PPP1CC, PIGG, ZNF721,
HHIPL2, LUC7L2, TMEM9B, PARD6G, ALKBH7, CYP4A11, TIMM9, KIAA0586, LDLR, PROM2, NAALADL1, ATL3, AKIRIN2, TPR, MACROH2A1, OXR1, ASTL, H2AB2, RBX1, GLTP, GPM6B, VAMP3, C1QL4, TFAP4, CFAP99,
GDPD5, OTUD1, TLL2, SH3GL2, SERPINE2, FAM20A, VOPP1, KCNK17, OPRD1, CACNG3, BTN3A3, TMEM114, COL18A1, ZNF835, SLC37A4, CASZ1, ACAP3, GCLC, NDUFAF6, FBXW9, CDC37L1, TEX38, CDCA8, TRIP10, EMG1,
NUP54, SPACA5B, CMTM2, CMC1, TAF6, MEAF6, TCAF1, PHF3, SSTR5, RPL15, CSRP1, KPNA4, SV2C, PGLYRP1, RAPGEF2, INS-IGF2, INS, TRAF6, RAG1, RPS4Y2, ADCYAP1, KCNS1, CMTM5, EREG, POLR2J,
PDE10A, FAM180A, IL15RA, ZBTB18, PDCL, TUBGCP5, POM121C, EMC3, PPP4R1, SPSB3, TRIM3, GALNT10, CIBAR2, EIF5A2, CDKN2D, AKIRIN1, AARS2, VPS13D, CACNG7, KCTD13, KBTBD8, NMT2, SGPP1, MBL2, MAGI3,
ITGA2, PTGER3, TBC1D3L, LRRN1, RMC1, ELOVL5, B4GALT1, CDC25A, SVOPL, EOLA2, GJC2, NUDCD1, ENY2, HES3, CAPN10, CDC50B, SLC25A10, TOR1A, GBX2, PRKAA1, APMAP, GMFB, THOC2, PAX6, SCN3B,
KCNQ5, CZIB, C1QTNF5, UBE2L3, SLC39A12, FOXA3, ADA, UNC5CL, SLC38A3, TGFB1, NRARP, YWHAZ, TMEM132C, PITPNB, CREG1, TBC1D3G, HS3ST5, PLPP7, STEAP4, NDUFS6, BIN1, POMC, DMBX1, NUDT19, ZNF506,
NOC2L, TNFSF12-TNFSF13, MPPE1, DPF3, RGS8, CD2AP, LCN1, CCDC82, JRKL, PFKL, ATP6V1H, SNX22, STRN, GAREM1, ACVR1, UPP2, KRTAP9-3, TMEM11, NPY, EPRS1, PDLIM1, CD48, TCOF1, SUN2, KDM5C,
DNAL4, LRP10, URGCP-MRPS24, NAT8, PPM1J, CNNM2, ADRB2, PLEKHD1, NLRP3, NIBAN2, SLC38A10, ZNF423, SPRYD3, TMEM41A, RIOX2, GRK4, IL1RAPL2, CLASP1, TXLNG, PGRMC1, CA8, CHUK, ANKRD13D, RRAGC, APOBEC3H,
DFFB, ZBED5, GBA1, SOAT2, MRPL53, ENPP4, SNRK, XKR6, GCM2, SPDYE10, TGM2, SYNJ2, LHX6, CELF6, XYLT1, ZNF563, CTPS2, POLK, COPB2, FAM89B, KCTD14, GPR75, METTL26, KCNK16, DENND5A,
GTF2H5, SERAC1, SULT2B1, FGD1, PRKACB, CNBP, NBPF15, KCNJ9, OR52K1, ALG11, NFXL1, KRTAP19-2, EIF4EBP2, HACL2, CISH, SLC17A9, TAPT1, MAP3K3, GXYLT2, LRBA, LBX1, SART3, KCNIP4, HGSNAT, TMEM39B,
NDST3, TP73, MROH1, FOXJ3, ABCA7, VWDE, PEX26, RAB6D, P4HA1, MYL1, DNMT3L, GFOD1, LGALS12, SART1, UBE2Z, RPL38, MAP1LC3B, TPM1, ISL2, PRPS1L1, NCMAP, ZNF607, CCDC85A, GALR3, ELOF1,
HYKK, SUGP2, BMAL2, PLCG1, EIF3K, MAP4K1, PPA2, ATXN2L, GSTT2B, PIP4P2, ARF5, POFUT3, OLFM3, BNIP3, DCHS2, SEMA5A, NCAPH2, BFSP2, GRM6, GINS1, GEMIN4, NCAPH, SEC24A, IGLL1, VSIG2,
TAF5L, CEND1, PDIK1L, WRAP73, GLIPR2, STEAP1, GADD45A, PRKAR2A, NPHS1, KLF4, JAK3, TCF24, PKN2, BCAP31, ENKD1, SDK1, ZNF101, KLHDC7B, NCKAP1, SKAP1, SQLE, USP37, CNOT9, GCSH, TXNDC5,
GIPC1, NOTCH3, NLRP2B, EFNA3, MSH6, RNF135, CDCA5, ZFPL1, GTF2A2, OSTM1, ICAM1, GYPE, LAMA4, CSE1L, PANK1, NGF, INTS4, KYAT1, GNAZ, DUSP3, SLC9A2, DENND6B, ATP1B2, RTP4, C1QA,
APBB3, SEPTIN3, MEX3B, BORCS6, CNOT2, PRG2, ALOX12, MRPL13, TRAM1L1, SLC25A47, PSEN1, CCT8L2, SMARCD2, MARCHF3, CXCL5, ATRNL1, ABHD16B, ST3GAL1, USH1C, CMTM1, APIP, ZNF562, RAN, TMTC2, MKRN2,
FTCDNL1, MOB3A, PIGO, EIF4A3, AGAP1, FABP6, AKAP5, OSBPL3, SLC22A31, YARS2, DSPP, NRL, BCDIN3D, POF1B, GLE1, HOXA4, CAPN12, HECA, SPAM1, LTK, CATSPERD, PCBD1, LOC100288966, PGAP1, MTIF3,
ANKRD30A, MKRN1, ACYP1, PRRC2B, USH1G, EML3, DOLK, RAB41, DUSP4, SMIM43, ADARB1, ZNF600, LIN54, FIBP, EBF4, DDTL, CCDC40, EMC6, TAX1BP3, RXRG, KREMEN2, FBXL4, AQP2, TRAPPC9, ZNF652,
ARFGAP2, PTK7, TMCO4, CD93, DFFA, IRX5, TNFSF12, SAMD8, RPH3A, PARP1, DCTPP1, TMEM182, SLC67A2, PFN4, TMEM234, NHSL1, DRG2, EPDR1, RAP1GAP, COMMD10, TSPYL4, CCNI, ADAMTS18, TM7SF2, PHOX2B,
SUSD2, SH3GLB2, PTPN1, SLCO4A1, SNCB, MLXIPL, PCID2, MBTD1, ARHGEF1, ZRANB2, NPPA, FAM240C, ITPKC, RIMS2, TFRC, UQCC4, TMEM119, NUDCD2, PSME4, TMEM237, DPP6, CYTL1, PRKCSH, ESYT1, ZC3H10,
IMPA1, OLFM2, PPP1R7, NPY4R2, SCPEP1, BHLHE23, EHMT2, PCSK1N, NPIPA3, JPH1, CACNA1G, GALP, GRIK5, TMEM259, GPR143, SHROOM2, TUFM, SH2B1, CEP95, FRY, MIS12, HMGCS2, MAGEA3, ADCY8, SH3PXD2B

Set: ERF::NHLH1
Link: https://jaspar.elixir.no/matrix/MA1938.2
